GO term: cytoskeletal protein binding
Species: Gallus gallus
Database: Gene Ontology annotations
Description: Binding to a protein component of a cytoskeleton (actin, microtubule, or intermediate filament cytoskeleton).
Identifier: GO:0008092
Parent terms: is a protein binding
Child terms with annotated genes: actin binding (301); tropomyosin binding (11); tubulin binding (280); myosin binding (46); vinculin binding (11); kinesin binding (26); troponin C binding (4); ankyrin binding (15); spectrin binding (17); filamin binding (9); troponin I binding (4); troponin T binding (1); titin binding (7); telethonin binding (5); dynactin binding (8); actinin binding (24); tau protein binding (7); FATZ binding (3); talin binding (1)
Aspect: molecular function
Further genes annotated only to more specific terms: 649
Evidence codes: IBA biological aspect of ancestor; IEA electronic annotation; IPI physical interaction; ISA sequence alignment; ISS sequence or structural similarity

Genes annotated directly (4):
- ALDOB (aldolase, fructose-bisphosphate B): enables, IEA; ISA PMID:2985560
- ANK1 (ankyrin 1): enables, IBA
- PACSIN2 (protein kinase C and casein kinase substrate in neurons 2): enables, IEA; ISS
- TPM1 (tropomyosin 1): enables, IPI with UniProtKB:Q90684 PMID:12446728

Genes annotated directly: enables, IEA (41):
- KIF3A (kinesin family member 3A)
- FRMD5 (FERM domain containing 5)
- MYLIP (myosin regulatory light chain interacting protein)
- PKD2L1 (polycystin 2 like 1, transient receptor potential cation channel)
- DIAPH3 (diaphanous related formin 3)
- CTNNA1 (catenin alpha 1)
- PACSIN3 (protein kinase C and casein kinase substrate in neurons 3)
- EPB41L2 (erythrocyte membrane protein band 4.1 like 2)
- FARP1 (FERM, ARH/RhoGEF and pleckstrin domain protein 1)
- LIN7C (lin-7 homolog C, crumbs cell polarity complex component)
- ALDOC (aldolase, fructose-bisphosphate C)
- MICAL2 (microtubule associated monooxygenase, calponin and LIM domain containing 2)
- PACSIN1 (protein kinase C and casein kinase substrate in neurons 1)
- TNNC1 (troponin C1, slow skeletal and cardiac type)
- A0A8V0YZ16
- ACTN2 (actinin alpha 2)
- EZR (ezrin)
- LSP1P1 (lymphocyte-specific protein 1 pseudogene 1)
- FRMD7 (FERM domain containing 7)
- NF2L (neurofibromin 2-like)
- MSN (moesin)
- FRMD3 (FERM domain containing 3)
- EPB41L4B (erythrocyte membrane protein band 4.1 like 4B)
- CALD1 (caldesmon 1)
- NEBL (nebulette)
- DLG5 (discs large MAGUK scaffold protein 5)
- LDB3 (LIM domain binding 3)
- RDX (radixin)
- PTPN3 (protein tyrosine phosphatase, non-receptor type 3)
- MICAL3 (microtubule associated monooxygenase, calponin and LIM domain containing 3)
- EPB41L1 (erythrocyte membrane protein band 4.1 like 1)
- EPB41L3 (erythrocyte membrane protein band 4.1 like 3)
- PTPN4 (protein tyrosine phosphatase, non-receptor type 4)
- MYPN (myopalladin)
- TOR1AIP1 (torsin A interacting protein 1)
- NF2 (neurofibromin 2)
- EPB41 (erythrocyte membrane protein band 4.1)
- EPB41L5 (erythrocyte membrane protein band 4.1 like 5)
- CACNA1D (calcium voltage-gated channel subunit alpha1 D)
- ANXA2 (annexin A2)
- TOR1A (torsin family 1 member A)
